Organism: Homo sapiens
Source: Harmonizome dataset HuGE Navigator Gene-Phenotype Associations
Set type: phenotype
Association: gene-phenotype associations by automated GWAS curation
Measurement: genetic association by text-mining

Genes (11):
- ADIPOQ (adiponectin, C1Q and collagen domain containing)
- APC (APC regulator of Wnt signaling pathway)
- BRAP (BRCA1 associated protein)
- CXCL12 (C-X-C motif chemokine ligand 12)
- HNF4A (hepatocyte nuclear factor 4 alpha)
- MIA3 (MIA SH3 domain ER export factor 3)
- MTHFD1L (methylenetetrahydrofolate dehydrogenase (NADP+ dependent) 1 like)
- NOS3 (nitric oxide synthase 3)
- PPARA (peroxisome proliferator activated receptor alpha)
- PPARG (peroxisome proliferator activated receptor gamma)
- SMAD3 (SMAD family member 3)

Gene set: Diabetic Cardiomyopathies
